GO0034765 regulation of ion transmembrane transport
Mus musculus, miEAA, miRWalk GO mature

microRNAs (27):
mmu-miR-124-3p mmu-miR-9-5p mmu-miR-24-3p mmu-miR-149-5p mmu-miR-140-5p mmu-miR-15a-5p mmu-miR-30e-5p mmu-miR-136-5p mmu-miR-19b-3p mmu-miR-758-3p mmu-miR-324-3p mmu-let-7b-5p mmu-miR-7b-5p mmu-miR-181a-5p mmu-miR-362-5p mmu-miR-297a-5p mmu-miR-451a mmu-miR-541-5p mmu-miR-223-3p mmu-miR-190a-5p mmu-miR-34b-5p mmu-miR-17-5p mmu-miR-425-5p mmu-miR-26a-5p mmu-miR-340-5p
mmu-miR-301b-3p mmu-miR-25-3p
